Disease: Carey-Fineman-Ziter syndrome
Species: Rattus norvegicus
Database: Rat Genome Database disease ontology annotations
Description: A syndrome characterized by hypotonia, Moebius sequence (bilateral congenital facial palsy with impairment of ocular abduction), Pierre Robin complex (micrognathia, glossoptosis, and high-arched or cleft palate), delayed motor milestones, and failure to thrive.
Identifier: DOID:0080194
Synonyms: Congenital nonprogressive myopathy with Moebius and Robin sequence; congenital nonprogressive myopathy with Moebius and Robin sequences; congenital nonprogressive myopathy with Moebius sequence and Robin sequence; Moebius sequence, Robin complex, and hypotonia
Parent terms: is a muscular disease; is a Moebius syndrome; is a Weissenbacher-Zweymuller syndrome
Child terms with annotated genes: Carey-Fineman-Ziter syndrome 1 (1); Carey-Fineman-Ziter syndrome 2 (1)
Evidence codes: ISO sequence orthology

Genes annotated directly (1):
- Mymk (myomaker, myoblast fusion factor): ISO from ClinVar PMID:25741868

Further genes annotated to more specific terms (1):
- Mymx (myomixer, myoblast fusion factor)
